# NKRF (NFKB repressing factor)

Organism: Homo sapiens
Source: ChEA3 tissue library, urinary
Content: genes co-expressed with the factor in samples of this tissue

Co-expressed genes (300):
EXO1, NUP205, USP1, TAF5, DEPDC1, PARP1, SERBP1, SLAIN1, CDC25A, RFC5, BLM, BORA, DIS3, SLC35F1, POLR1B, HOXD13, TAF4B, POU4F1, RCC1, SPRTN, NUP133, EN2, SLC6A15, SP9, CDC45,
LIN28B, MCM2, INTS7, WDR3, ORC1, HASPIN, MCM6, GEMIN4, SCML2, NKX2-5, NDC1, RPF2, MCM4, DHFR, NPTX1, DCLRE1A, CCDC117, DLX1, TSR1, ZBTB33, BCOR, LIN9, DTL, ERCC6L, MCM10,
CCDC28A-AS1, FIGNL1, SLC35B4, TXLNG, CDC7, TCOF1, TCF24, NCAPD3, DDX20, CTPS1, TMEM74, TIPIN, IGF2BP1, HEY1, ZNF689, ABCF2, MTHFD1, PCGF6, LINC02693, NCAPG, RACK1, AGK, DDX21, GEMIN5, CKAP2,
NOL11, C1QBP, PHF6, TCP1, GLO1, GTF3C4, CCT4, TFAM, YARS1, HBS1L, IARS1, TAF5L, SNRNP48, MCMBP, RNF40, UBE2O, LBR, DHX37, NPAS1, SSRP1, RPA2, DPYSL5, UTP14A, USP39, RIMS4,
EFTUD2, PRIM1, NOP14, EPRS1, LTV1, PDCD2, PFAS, WNT10B, ZNF887P, DARS2, CUL1, POLA2, RPRD1A, TRIM9, GBX1, DHX30, RNF138, PAICS, POLR3A, PRMT5, SMG8, ALKBH8, RRM1, RIOK1, TRAP1,
SNRNP40, MIEF1, NOLC1, CDCA7, GATA4, RAC3, ZNF473, NOC3L, PPAT, SUPT16H, MCM7, ESPL1, PRRT4, HAUS6, CRKL, KPNB1, PUSL1, PAX3, CCT7, TIMM8A, WDCP, INTS13, NEUROG2, MAD2L1, MYBBP1A,
HSF2, FEN1, BIRC5, SCML1, TWNK, AARS2, CDC6, KIF11, NCAPH, MCM3, MSH6, TTK, TARS1, DDIAS, CSE1L, POLA1, KATNA1, CCT3, TGDS, COIL, CHAF1A, ELP1, PPP1CC, DHX9, MZT1,
SFXN1, NKX3-2, ASNSD1, PPA1, NVL, ABCB10, RFC2, EIF3I, TARS2, PRC1, TOPBP1, ISL2, SENP3, RBBP7, C18ORF21, GINS2, MRPL37, HEATR1, LARS2, NOC2L, TIMELESS, CDT1, ENTR1, LBX1, TICRR,
LHX8, ATF4, POLD1, GMNN, PM20D2, XRCC6, SAAL1, CDX2, COPS3, FBXO5, NUP88, DLX2, XPO5, ABCE1, GPR180, ZW10, KIF4A, BEND4, PPM1E, NPPC, NCR3LG1, SKP2, HROB, POLE3, SNCB,
FOXG1, NOP2, DCLRE1B, YTHDF2, EIF3B, CAD, PLK4, FANCI, UHRF1, FZD9, ALKAL1, NUP188, ELOVL4, CSTF2, PIP5K1A, RAD54L, DLAT, PITX3, SMOC1, NCAPG2, BRSK2, POLR2B, AMOT, UCK2, MCM5,
CCNA2, NAA15, TMPO, CENPI, SF3A3, STIP1, ALX4, KBTBD6, DIRAS1, HPRT1, C9orf40, MTHFD2, PPP1R8, ARHGAP19, RAET1K, SMC1A, RP6-24A23.6, SASS6, CEP85, BYSL, CDC23, BARHL2, HIC2, AUNIP, GTPBP3,
MDC1, SDE2, DHX33, SIX1, RAB39A, CCSAP, ZWINT, PDXP, DESI2, BUB3, IPO4, MMGT1, VPS33A, WDR77, DNMT1, NT5C3B, CBX2, RRP1B, NLE1, NAT10, RADX, EXOC8, XPOT, DBF4, GREB1L
